C12orf57 (Homo sapiens): relations recorded in MSigDB transcription factor motif sets

C12orf57 has its expression controlled by AHR; ELK1; ETV4; FOXI1; FOXJ1; FOXJ2; FOXL1; PCBP1; POU1F1; POU2F1; POU6F1; RFX1; TBP; TEF.